Phenylethylamine degradation
Mus musculus, PANTHER Pathway, Enrichment Map gene sets

Identifier: P02766
Note: members projected from human orthologs

Genes (3):
- Aoc1 (amine oxidase, copper-containing 1)
- Aoc3 (amine oxidase, copper containing 3)
- Aoc2 (amine oxidase copper containing 2)
